Organism: Rattus norvegicus
Source: miEAA, GO Annotations indirect mature

microRNAs (11):
- rno-miR-200a-3p
- rno-miR-21-5p
- rno-miR-17-5p
- rno-miR-125b-5p
- rno-miR-192-5p
- rno-miR-9a-5p
- rno-miR-200b-3p
- rno-miR-215
- rno-miR-141-3p
- rno-miR-429
- rno-miR-200c-3p

microRNA set: positive regulation of axonogenesis (GO:0050772)
